Organism: Homo sapiens
Source: miEAA, NPInter mature

microRNAs (8):
- hsa-miR-1251-5p
- hsa-miR-330-3p
- hsa-miR-145-3p
- hsa-miR-326
- hsa-miR-384
- hsa-miR-136-3p
- hsa-miR-28-3p
- hsa-miR-5195-3p

microRNA set: RP11-776H12.1
